peptidyl-lysine 3-dioxygenase activity
Mus musculus, Gene Ontology annotations

Catalysis of the reaction: protein L-lysine + 2-oxoglutarate + O2 = protein 3-hydroxy-L-lysine + succinate + CO2.

Identifier: GO:0106155
Parent terms: is a 2-oxoglutarate-dependent dioxygenase activity; is a catalytic activity, acting on a protein
Aspect: molecular function
Evidence codes: IEA electronic annotation; ISO sequence orthology; ISS sequence or structural similarity

Genes annotated directly (1):
- Jmjd7 (jumonji domain containing 7): enables, IEA; ISS; ISO
